LARP7 K562
Homo sapiens, ENCODE eCLIP, as collected in the RBP Gene Set Collection v1.0

Content: genes whose RNA carries reproducible eCLIP peaks of the protein in the named cell line

Bound RNAs (153):
ACTR5, AKAP12, AP1G1, ARHGAP42, ATP6V1G2-DDX39B, CHD8, CKAP5, CLOCK, CMKLR2-AS, DANCR, DDX39B, DHFR, EIF4A1, ENPP1, FASTKD4, GADD45A, KCNN2, KCTD19, KIF24, LEKR1, LINC00470, LINC00687, LINC03090, MIR4449, NDNF,
NMNAT3, NOP53, NUDT3, OAZ1, PFKFB3, PLBD1, PLCG2, PLS1, PRTFDC1, PSME4, PTCD3, RN7SK, RN7SKP102, RN7SKP107, RN7SKP108, RN7SKP111, RN7SKP112, RN7SKP113, RN7SKP115, RN7SKP118, RN7SKP119, RN7SKP120, RN7SKP124, RN7SKP127, RN7SKP130,
RN7SKP133, RN7SKP134, RN7SKP137, RN7SKP139, RN7SKP144, RN7SKP146, RN7SKP148, RN7SKP160, RN7SKP162, RN7SKP163, RN7SKP166, RN7SKP169, RN7SKP173, RN7SKP175, RN7SKP176, RN7SKP177, RN7SKP180, RN7SKP184, RN7SKP185, RN7SKP186, RN7SKP187, RN7SKP188, RN7SKP189, RN7SKP191, RN7SKP193,
RN7SKP200, RN7SKP203, RN7SKP214, RN7SKP217, RN7SKP22, RN7SKP226, RN7SKP227, RN7SKP229, RN7SKP230, RN7SKP235, RN7SKP236, RN7SKP241, RN7SKP243, RN7SKP245, RN7SKP246, RN7SKP249, RN7SKP25, RN7SKP250, RN7SKP255, RN7SKP268, RN7SKP280, RN7SKP281, RN7SKP282, RN7SKP290, RN7SKP291,
RN7SKP292, RN7SKP297, RN7SKP30, RN7SKP36, RN7SKP37, RN7SKP45, RN7SKP47, RN7SKP48, RN7SKP65, RN7SKP69, RN7SKP71, RN7SKP72, RN7SKP74, RN7SKP78, RN7SKP79, RN7SKP8, RN7SKP80, RN7SKP89, RN7SKP9, RN7SKP90, RN7SKP91, RN7SKP93, RN7SKP98, RPS10-NUDT3, RPS11,
RPS8, RRP7BP, SCARNA2, SEMA6D, SENP3-EIF4A1, SLC39A11, SLC7A9, SNHG30, SNHG9, SNORA78, SNORD10, SNORD117, SNORD23, SNORD35B, SNORD3B-1, SNORD46, SNORD67, SNORD7, SNORD71, SNORD8, SNORD9, SNORD94, SOS1, TBC1D14, TSHZ2,
UBAC2, UQCC1, ZNF277
